Organism: Homo sapiens
Source: HGNC gene groups

Dehydrogenase family (7):
LDHAL6A, LDHAL6B, LDHA, LDHB, LDHAL6CP, LDHC, LDHAL6DP

Dehydrogenase family (1):
LDHD

Gene group: Lactate dehydrogenases (LDH)
Lactate exists in the human body as two optical isomers: L-lactate and D-lactate.  The term lactate dehydrogenase usually refers to the enzymes that are involved in the metabolism of L-lactate however there is also a single, unrelated, enzyme that can act on D-lactate.
Identifier: HGNC group 3559
Child terms with annotated genes: L-lactate dehydrogenase family (7); D-lactate dehydrogenase family (1)
